acj6 (abnormal chemosensory jump 6)
Drosophila melanogaster, TFLink, small-scale evidence

Targets (5):
- Or19a (Odorant receptor 19a): electrophoretic mobility shift assay [REDfly]; PMID 20965965, 22427741
- Or59b (Odorant receptor 59b): genetic interference [REDfly]; PMID 25760344, 20965965
- Or67c (Odorant receptor 67c): electrophoretic mobility shift assay [REDfly]; PMID 20965965, 22427741
- Or7a (Odorant receptor 7a): electrophoretic mobility shift assay [REDfly]; PMID 20965965, 22427741
- Or98a (Odorant receptor 98a): electrophoretic mobility shift assay [REDfly]; PMID 20965965, 22427741
